# TARDBP HepG2 (part 1 of 2)

Organism: Homo sapiens
Source: ENCODE eCLIP, as collected in the RBP Gene Set Collection v1.0
Content: genes whose RNA carries reproducible eCLIP peaks of the protein in the named cell line

Bound RNAs (4137):
SIN3B AMD1 ZNF518A SMARCA1 SFMBT1 RPL27A C3 UBN2 ARIH1 SMOC1 NCK2 PITPNM2 CUL3 NUTF2 ZSWIM8 CCDC15 PHF20L1 NSD3 KAT8 WDR33 IWS1 C2CD5 LINC00310 LRRC58 INPP5D
AFG3L2 ATF2 TYW5 ZFPM2-AS1 TXLNA FOXP1 PHF2 HMGCR EMC2 SCARNA2 TTC38 FADS2 PDIA4 LGR5 IPO13 BCAS3 RCOR1 STAU2 FAN1 MSH6 SRGAP3 PIK3CD DGKI RBCK1 LINC02482
TMEM41B F2 SPON2 LARP1B MYO1D LINC00513 ASPNAT TJP2 SAE1 TULP4 SRC TIMM50 TAF4 KPNA4 ZER1 A2M CLSTN1 DOCK1 SDAD1 STXBP6 DLG4 EPIC1 LINC00299 ASCC3 KIF18B
ZNF280C UBA5 PRAG1 IKZF4 FZD6 RER1 GGA2 NYNRIN C2orf42 AKR1A1 TMEM91 FAM13A QSOX2 RBX1 PFKFB4 SNRPD3 NSMCE2 FGF7P3 BMS1 LRCH4 MED13L USP34 SIRAL2 GXYLT1 FAM3B
ZDHHC14 TBC1D4 PICALM MICU3 CDR2 FGFR4 BRPF3-AS1 PLEKHA1 TUBGCP6 PGBD1 ARHGAP12 RAB17 CPLANE1 MORN1 INVS RMI2 POMT1 DNAAF5 MTTP PIAS1 TNKS DOCK7 TMEM169 C10orf90 PAH
TLL1 TPST2 SIMC1 TCEA3 MON2 CHURC1-FNTB PSKH1 PCGF3-AS1 ZNF75D NFIB PSMD6 CA13 FBXO21 ATP6V0D1 SCOC-AS1 P2RY8 ECHDC2 CAP2 SPRED2 COL9A2 ANKRD28 ARHGAP40 SYN3 IGF2BP2 MYORG
BTBD2 MFHAS1 SLC25A13 TAB3 AKIRIN1 LARP4B CEP128 GPHN DSP TGIF2 SEM1 DCUN1D4 NUDT4 SENP6 SHISA5 PRDX5 NLGN4Y SLC17A9 DNAJB4 PIAS2 POFUT3 ZFX PHLDA3 PRKAR1B C1RL-AS1
NIPBL TNRC6A LINC01118 RFX7 SLC35D2 TIMM23B-AGAP6 RRN3P3 PHF21A SCARNA7 CDK6 ATRN ATP6AP1L FAM3C STX18-AS1 TYW1B MARF1 BCL9L ERN1 PDLIM1 ERO1A MYL5 COG2 CCAR1 MAPK8IP3 TPX2
NCOA1 TFPI BPGM TBCA KDM6A MAD1L1 SERPINE1 GMCL1 RAB40C REEP5 TEX264 TTBK1 ALS2 ATXN7L1 GSR PSMD12 TIMM9 ACIN1 COL9A3 FOXP4-AS1 SNRNP70 NAPEPLD GOLGA4 ZFYVE16 FAM53A
MARCHF7 PRKY AXIN1 TMEM87B RFC1 CMC1 GNB1 PILRB LRP8 TTC3 APOOL USP2-AS1 CXADR ELP1 KIFC3 R3HCC1 TMEM161B-DT SLC49A3 MNMIP1 CUL2 CHEK1 SPOP FAM117A CORO1C GLCE
ZFP91-CNTF CASZ1 PCDHGB3 KCMF1 CCDC32 EPHA2 HUWE1 SPATS2L GOLIM4 SCAMP3 HNF1A CEROX1 SYT7 ARAF DUSP11 GPATCH8 ZC3H18 TRABD2B SERTAD3 CFDP1 SBNO2 STIP1 SNX9 BPHL KLF12
PGK1 CEP72 PLEKHA5 B4GALNT4 SMAD3-DT UBE2R2 GALNT1 ICE2 DCUN1D3 PLEKHA8 KRABD4 TOP1 PRDX6-AS1 TLCD3A LRRC37B TAF7 LINC01752 LINC01515 ARF4 MAP2K1 PDGFB SERPINA5 PPP6R3 RORA HIP1
BPTF MFSD8 APOL3 USP28 HYCC2 GNAQ RPS6KB2 ENPP1 CDC5L PLPPR1 VPS53 HM13 DONSON KIAA0586 DSG2 SLC7A5 DAZAP1 SSBP1 CYTH1 CBX2 SNX25 ADGRL2 BIRC2 TOX3 ABHD14B
CUL1 CHAF1B CHSY1 DIDO1 NR3C1 DYSF DPH6 INS-IGF2 OAS3 NRSN2 ZNF33B ZBTB44 CTDSPL PXK IL21R WDR31 GAK ARHGAP11B REXO1 COPB2-DT TCF7L2 SERBP1 GIT2 AHRR ZNF346
AKT2 HDAC8 EIF1B-AS1 TSNAX-DISC1 SMC1A GOLM2 SEPTIN10 SFN FAF1 LACTB PPP3R1 AKNA FAM53C ETFA ADAMTS2 CTTNBP2NL KLHL8 NFE2L1 LCOR DLG2 HDDC2 B4GALT6 LINC00630 DNM1P35 MCRIP1
LHFPL2 LPCAT1 EEF1G BRI3BP SCUBE1 KIF21A PEDS1-UBE2V1 MIMS1 WEE1 PTPN14 LINC00963 RNF32-DT URB1 MAPRE2 CSMD3 RPIA TERF2 PAFAH1B1 CPNE1 NHSL1 SUCLG2 PVT1 RNF13 ELMO2 LINC02888
HADHB IL11RA BTN3A2 TIAL1 BBX CBFB PFKL LINC02542 ZC3HC1 RBPMS UQCC1 ABCB1 LRP3 FBXL18 RAB3GAP2 RNF216P1 PUM1 ABR ETS1 NMT1 PTDSS1 ANKS4B BAMBI ADISSP FBXW7
LDC1P RWDD3 LAMA5 PLXNB2 CPPED1 TRRAP TUSC8 NDEL1 ZFP91 FBXL4 OGDHL GULOP CMTM8 FAM168B OSMR-DT DNAAF2 VPS16 RBM10 STAT5B SEC31A CDCA3 LINC03037 PEBP4 EPB41L1 CDK8
ANKRD11 CASP10 IFITM10 PPP4R2 MARK2 DNAJC3 QTGAL SOCS5 TEF PDE8A LCORL EVI5L NICN1 SP4 FGL1 SIK2 ATXN1 MKNK1 NOL10 AFG2A BTN3A3 PLXND1 SNTB1 NDUFA6 FBXL17
KIAA0753 GPR137B GOLGA3 GRB7 SHF ARHGEF10L ZNF292 ANKRD36 ACSS2 RNF144A SLC19A1 LRRTM4 TSLIG1 STAMBP SFT2D1 SMG1 MED24 ABHD14A-ACY1 CDC34 NEK7 RALA ALOX12P2 RXRA CEP131 EEF1E1-BLOC1S5
PDXK CST3 ZNF697 PALS2 CPOX DDN-AS1 RAPGEFL1 EED FRMD4A SNX2 ABCB6 UBAP2 HNRNPD SUSD6 LRIF1 PIPOX ELOF1 CD2AP FIGN IP6K1 ARFGEF3 GRB2 BDH1 CAMK2D CALCOCO2
ANKZF1 RNF128 SIK3 MRPS27 COL18A1 ARHGEF28 CCR6 EFTUD2 PPP3CA MYO9A CD276 SSR1 DDX1 G3BP1 PRPF39 DAAM1 ABTB2 CYREN TARS3 ZSWIM4 ITM2B KCTD15 FLCN TBC1D2B MINAR1
ITSN1 CBY1 EIF2AK3 DPYSL2 PRMT2 PBRM1 ABLIM1 NPM1 BSN ARHGAP32 PTK2 ANP32E WDR20 AHNAK SEC14L1 DDB1 SLC22A7 ZNF146 MOB1A ARHGEF1 C20orf96 SLC16A1-AS1 MADCAM1-AS1 NDRG2 YBX3
WNK1 BDP1 TPCN2 ARFGEF2 CRADD CPD USP32 BUB1 SLC4A7 CORIN SMAD1 NRSN2-AS1 NDUFA10 MXI1 TBC1D14 HIBADH YWHAZ SCD HOOK3 RTF1 ANXA2 SLC6A8 ARHGAP18 MMAB MIR4435-2HG
IPO5 GRIPAP1 TMEM14A STX8 SHANK2 ACSS3 SLC6A9 EIPR1-IT1 TTC28-AS1 VILL C16orf95 TMEM170B G2E3 PCDHGA2 SLC25A21 WDR26 TMEM177 COMMD1 STX3 ZNF345 ST3GAL3 GSDME PTBP1 CDC14A SASH1
IMMP2L HEG1 SMO STAT5A ADK LINC02008 CLMN DTNBP1 RBBP7 CX3CL1 DLC1 STARD10 MLXIPL PTP4A2 SH3PXD2B SLC4A1AP NHLRC2 GMDS-DT TLCD4 SLC67A1 HSPBP1 INKA2 SECISBP2L SRBD1 TKT
GSK3B SPTLC3 RANBP3 MIR4453HG FAM117B KIAA1217 ATRX LINC02438 C1orf159 ZNF562 LRIG1 AACS TMEM14B DHRSX PTPA GRID2 RSBN1L MIR670HG RSKR ST3GAL1 TSEN2 PTPN3 ACTN1 RASGEF1B ETV4
GAL3ST2 MAPK14 DTX2 HDAC4 CTCF FOXQ1 SBNO1 CENPC MBIP BCL2L2 TCF12 RALGAPA2 ZNF106 CAPZA2 ZUP1 NACC2 FANCC PTCH1 ATP1B1 AKT1 PDLIM5 APP USP16 MBNL2 PLEKHA2
YTHDF3 CCZ1P1 ARID2 PYGB OARD1 CIRSR RBM19 SBF2-AS1 AGA FBXL3 RTN4 PPT2-EGFL8 TRAF7 DCAF1 MIB1 TBC1D13 SNORC PYROXD2 CHIC2 NUDT3 GTPBP6 TASP1 RAD51B ZNF527 PAGR1
VAPB PACS2 HNRNPU SMCO4 RPL11 GALM ATF5 CCDC187 KPNB1 CPSF6 ATF7IP2 TET1 ACAP2 RNF114 WDR37 OSTC RANBP9 CHD1 KCNQ1OT1 GPR139 HDAC5 THRA DOT1L BCL7A GGNBP2
LRMDA UBR3 KIAA1328 GMEB2 ANKRD24 TIMP2 PRMT7 SIK1 NKTR ZSWIM5 VRK3 ANP32A CA3 BBC3 USP6NL RELCH PRELID3A TOM1 STK3 NEMF KALRN RHOA PGRMC1 CTNNBL1 KPNA1
MYH14 MAGI1 CCDC88A HSPA12A BAZ2A RPRD1B SEMA4C PKD1P3 GSN STRN3 EPB41L2 TAX1BP1 CMTM7 SEMA3F PDE4D GMDS MARCHF2 ZNF790 C5orf22 ARAP1 FARP2 REEP3 SLC39A11 SHROOM2 MLEC
CADM1 METAP2 CACNB1 LSM14A REV3L VAX2 ASTN2 TET2 KGD4 RNF111 MYO6 MROH1 EGFR KISS1 COG1 LINC02878 PHIP LMAN2L BICRAL JUND CDKL5 CCDC85C OVGP1 VPS13B-DT TARDBP
FNIP2 XXYLT1 THOC3 HERC4 RAB1A MTSS1 RPS6KC1 GNAI3 DYM RALGAPB ZNF428 NHERF2 SLC16A5 SH3KBP1 RASSF1 FKBP14-AS1 MAOA PTK7 MC1R ATXN2L HERC2P9 SKA2 NLK UBE2L6 GNAZ
P3H3 GYG2 ATP6V1B1 ANKS1A ZFAND6 VSNL1 ESRRA MOB3C PRPSAP2 HSD17B7P2 GATAD2A FAM76A NSRP1 TNFRSF10B GPR162 PIP5K1A NAA60 ACOT9 PITPNA LINC00261 FOXK1 TACC1 PROS1 NSD2 ARCN1
ABHD14A TANGO6 NPIPA6 METTL16 ATPAF2 XRN1 OSBPL3 TNKS2 TTC28 SQLE ZCCHC24 WDR1 LINC01169 LEAP2 PRRC2C ZBTB40 FBXW8 IFT140 RB1CC1 UBE3C JARID2 ANKRD13C DLX6-AS1 UBTD1 MBD2
GRHL2 GNG7 SLMAP LPIN2 PPP2R2D EPC2 USP9Y AMPD2 SPOCK2 HNRNPUL2-BSCL2 SERPINA11 APPBP2 CNOT2 STOM ADM CREB3L2 PFN2 L3MBTL1 SIAH2 PAN3 RSF1 AMER1 ELF2 CAPRIN1 DNAJB14
BMPR1A LMO7 RBMS1 NELL1 KYAT1 LSP1P5 C2orf92 DNAAF9 CHMP7 LINC02525 DTNB CTSH GTF2IRD1 PTTG1IP NUCKS1 MIR558 HMGN1 PPARG GTF3C2-AS2 RUNX1 COTL1 RASA1 ZHX1-C8orf76 TRIT1 HDAC11
MTX3 SCGB1B2P MIPOL1 MIR3177 LINC03006 ZHX2 MMP11 ZC3H4 KLF13 VPS8 HSD17B7 LEMD1 MTMR12 CEP76 TINCR MAN2A1 UFM1 DLGAP4-AS1 PCDHGA6 CRYL1 MIA2 COMMD7 SH2D4A PRKCH EMBP1
NUP54 NUMBL NR5A1 GCLC RIGI YWHAG ZNF493 HDAC7 ITIH2 TMEM18-DT HPR KATNBL1 GNPAT SEMA6A-AS1 BCL2L13 NXN BIVM-ERCC5 NBPF14 ZMYM2 UBE2D2 INPP5F TAB1 TFDP1 PSMF1 TBKBP1
CSNK2A2 PHLPP1 BMP1 LTBP3 INSIG2 ZNF767P CALCRL-AS1 CHCHD3 COL2A1 TNRC6C PRKACB CCNYL1 SLC71A2 ZEB1 TRIB3 DCAF6 KIDINS220 PHKB PLXDC2 SLC35E3 SLC13A5 FARS2 TMEM117 MANBA NCMAP
SARS2 CLUHP3 RNF185 AKAP1 CLSTN3 RAD54L2 FBLN7 PDSS2 ATF6 NID1 CCSAP MAST1 NFAT5 MEF2A CERS2 CDK19 GNA12 XPO4 TSHZ1 TEAD1 G6PC1 SLC35B1 RAPGEF2 SLCO4A1 INPPL1
RORC RHPN2 RAI1 RAP1GAP2 ALDH5A1 FXYD1 CMTM3 TSN PDE4A LINC01816 BLCAP RMDN2-AS1 IL6R ZNF445 ARHGAP17 CDC27 LUC7L3 MASP1 LRCH1 PTPN4 SYNE3 LRRC40 HIF3A CMSS1 RAPGEF6
ST3GAL6 CHID1 ENOSF1 STAG3L5P-PVRIG2P-PILRB AGO2 UBE2Q2P1 PKIG HP POMK SLC25A30 RAP1GAP IMMP1L GPCPD1 IGDCC3 LMAN2 LYRM1 EGLN3 SORL1 GAN ZNF226 FNBP1 STT3A STXBP5 LINC01865 MYT1L
LDAH USP11 TIMP3 POT1 MICU1 TOB2 PIN1 BAZ2B IFNAR2-IL10RB ASS1 RAB3IP ZC3H12C DCDC2 TCTN1 MCU WRN FGD6 F5 MGMT CLEC3B C6orf62 MARK3 TP73 SACK1D ARID3A
PRDM2 IK CEP44 LAMC1 RNF20 SOX13 CDC42BPA LINC02280 JADE1 KDM1A MARCHF5 STAU1 PTBP2 CRLS1 RHBDF2 DVL3 CABLES1 MORC1 AMFR EXOC4 SLC1A5 PIEZO2 MCEE RCC1L CCDC93
BAIAP2 PIKFYVE LPIN1 XRN2 AGTPBP1 ZNF638 CPSF3 NEK4 KATNB1 ANKIB1 HYCC1 MGST1 ATP1A1 MTMR9 SNX10 CNDP2 HSF1 SMG1P5 GPR21 SYBU ANKRD13D TSPAN9 CROCC GOT1 PLCXD1
TMEM135 ADAM9 FNBP1L TVP23C SEC24A AQR FOXO1 PHF3 TBPL1 AGPAT3 ATF7 RAPGEF1 NPIPA1 KATNAL1 UBTF UNC13B TMEM263 LPP MPV17 DLGAP1 TOP1MT KIF1B ZNRF2 LRP6 DLEU2
SLC1A2 FGFR3 EPHX2 HPS3 SH2B1 R3HDM2 MLH3 COG7 ZKSCAN3 KIF26B CDKAL1 STRN ZSWIM6 RBM12 NCBP3 HS2ST1 WASF3 OSBPL8 TRPC4AP ZDHHC18 METTL22 PCSK1N FBXL20 MYL6B EPG5
DIP2C HNRNPUL2 NECTIN3 PRRC2B TTC1 MTAP TBC1D8 PCNT SPEN EDA ZNF516 CLEC16A D2HGDH PPIL4 DNAH17 OLFM2 MRPL3 HERPUD1 LARP4 SRPK1 CGNL1 MBD5 SNHG4 EPB41 ATP5F1A
TNS3 AATF DTX2P1-UPK3BP1-PMS2P11 ZNF709 TNFSF14 RUFY3 KMT5C TTC39B MVB12B PSMA1 CAMTA1 IKBKG ANKRD50 SDC4 ZSCAN5A MRPL1 MAPK8 ADAMTS6 KLC1 EEFSEC DHCR7 UBE2E1 ZFPL1 BAG6 RARA
AKAP10 TRIP12 ADARB1 SPPL2B ENAH WDR77 KPNA5 EFNA2 ACTR1A GOT2 ATP2A2 MAPKAPK3 BCLAF1 TXLNGY S1PR2 SAT1 TDRP LIMS1 CLPX MED15 RSL24D1 ASB1 C18orf15 NUP214 ACAD9
TFAP2E GOLGA1 LINC01876 PHACTR2 AGAP3 SOWAHC FAM171A1 FTO CCDC6 RHOG GID4 ZNF496 DNHD1 MIR193BHG PCMTD2 MRPL33 RMND5A SYNRG ITGB2 POLE E2F3 MKRN2 CPT1A SHC2 MYO18A
HK2 LINC00511 ARHGEF12 BABAM1 GET4 DST SSH1 SLC44A1 ANXA6 VPS13C ASMER1 HS3ST3B1 NR1D2 EDEM1 HBS1L SNHG20 FSTL1 BANP CD99 SRSF11 PIGL SEC24D SRP54-AS1 ATP2B2 DCTN1
ATP7B ITFG1 ASH1L SHQ1 RPH3AL ZNF778 ZNHIT6 ZNF207 KIF16B ILF3 YTHDF1 DDRGK1 SLC25A42 PCDHGA5 JPH2 NHLRC3 DPP8 HEATR1 FAM107B RTEL1 RPRD1A TMEM181 SREBF1 LSM6 GEMIN4
TBC1D16 PSMD13 SNX13 TCF25 SH3BP4 ZKSCAN7 LDLR UBAC1 IFT54 LEPROTL1 PLIN5 YBEY DDR1 ABCC6 PPP6R1 DENND4B GBE1 LTA4H PYCR3 RAP2A PRDM15 ARHGAP35 ANKRD17 TMEM260 PDE9A
NFIL3 CASC3 FHIP1A TMEM185A NKAPP1 CNTRL ARSD DRG2 IL13RA1 KCNJ10 AKAP17A PDZD8 CASP8 GUK1 TANK NUDC BSDC1 RELT ADGRG3 CTNNB1 LAPTM4B ADNP2 PRPF6 NBAS TOMM70
TAOK3 NDUFS2 UICLM GTF2I NOC2L TRAPPC12 DENND1B UBE2A SETBP1 SLC6A11 EIF2S1 SUMO3 PPME1 SOX9 G3BP2 TTK LINC01128 COX4I1 TGM2 WIPF2 FXYD2 ZNF556 SMN2 MBTPS1 TMEM131L
SH3RF1 PAK4 ATG16L1 CALCRL RABGEF1P1 SLC47A1 PKP4 PPP1R12A RFFL TCAF1 TRPV1 SIPA1L3 ADAM20P1 ZNF780B TMC6 PCSK6 ZNF692 SREBF2 PABPC1 SMG6 SLC25A53 PRR5-ARHGAP8 PTAR1 TUT4 RTF2
RELN TRAPPC6A AGRN LINC01226 DIAPH2 ZIM2-AS1 BAHD1 SSUH2 ASCC2 CSRNP1 IGF2 KANSL1 ASGR2 MREG CHD1L SPDYA NPSR1-AS1 PIK3R4 CLIC1 SPSB1 SNTG2 DHRS12 APLF AXL ARMH4
TMEM50A GATA2-AS1 WNK2 CCDC102B SLC19A2 CLNS1A ETF1 MAP2K7 TYW1 BRCC3 NPRL3 L3MBTL4 LINC01376 BRD10 CHST12 BBS2 SCAI GTPBP1 CDS2 PROX1-AS1 TBC1D9 MXD1 DVL1 MIR3936HG TRAM1
PHF5AP5 FRRS1 TRIM8 PEAK1 SUPT3H TM9SF3 ZNRF3 TNRC6B MYRF DGCR8 MTREX IFT122 POM121 WHRN CCNY GPR157 TAF2 B4GALT1 GJC2 WTIP SDC1 CLYBL UNC93A TMEM88 TMEM79
HEATR5A CSTF3 CCDC68 PRR5 CMTM4 FUT8 CCDC47 FEZ2 STOX2 DHX35 USP31 CASP8AP2 RPS12P16 ZNF565 LINC01270 CHLSN ATP10A POLR1HASP HSPG2 CAPZB GLS CRIM1 MGAT5 MACROD1 TLK1
CRY2 AGFG1 CCT4 PEDS1 POU2F1 NEDD1 NEDD4 SMAD3 POLG CYP4F3 SLC25A12 NF1 SCAF4 TTYH3 RUSF1 SCAF8 SNX24 PCDHGA7 PATJ FLNA INPP4A TNFAIP8 PON2 INTS6 ONECUT1
JDP2 MBLAC2 GKAP1 POLG2 PUM3 RHPN1 ARHGAP21 FH EXOC3L4 CUX1 IGSF23 CNPY3 ZBTB7A ARHGAP26 NCKIPSD MVK ARHGEF7 TAFA5 KLHL5 MICALL2 NEK6 MSH5-SAPCD1 LEO1 RAB3GAP1 TBC1D5
MKNK2 ITGA6 HSDL2 MAPRE1 STXBP2 SPECC1L-ADORA2A TBC1D22B DENND3 PRPF31-AS1 ANAPC2 MAPK1 SAP30BP CELSR3 CLTCL1 ZNF33A NFIA MRPS6 ATP2C1 ZDHHC8 EFCAB13-DT PRKCA DUSP3 SERPINB6 RABGAP1L TMED5
CARD10 ACSL5 HIBCH NR6A1 MBNL1 KDM4C PDZD7 CCDC88C LMNA PRMT2IP ARHGEF11 ATP6V0C NFATC3 PTS LINC02320 NUP93 NCOA2 DESI2 MSI2 ARL15 MARK4 AMBRA1 ELOVL2 CTIF TPGS2
LY6E-DT ACTB RPS6KA2 XPNPEP1 TMEM8B CWC15 ZNF251 CCDC9 RBM6 IFNGR1 CHMP6 JAG1 MAP3K2 LLGL1 CLCN7 RRP1B EPHA2-AS1 PDXDC1 LONRF1 AHDC1 NAV2 TESK2 MAP4K3 PTP4A1 CYP4F12
HTT AP2A2 LYPD8 PLD5P1 ELK4 PRR12 COL6A1 SLF2 PRR4 CACUL1 COP1 SEL1L ARHGEF16 XPO5 LGR4 PANX2 CASP4 LINC01126 ASMTL-AS1 FN1 GRM8 GLYR1 ZBED6 ZNF331 WDR45B
ATXN7L3B LRPPRC MISFA EEPD1 TFDP2 PNCK GTF3C2 NPHP4 NINJ1 HDLBP RNF43 FAM219A GRB14 UBA1 PLEKHM3 ZNF607 KMT2E UFL1-AS1 UBE3D LCLAT1 WDR70 DIP2B ERMAP CXXC5 GATAD2B
TMEM127 FAM169A TBCK CCSER2 TPT1-AS1 RRP1 IL17RA PGM2 ABHD12 PPFIBP2 ANKHD1-EIF4EBP3 COLGALT1 HHEX TRABD2A XYLB LSAMP LRRC37BP1 EHBP1 ZDHHC11 POGZ AGO1 UBAP2L MGAT4A ZDHHC3 CBLL1
RNF146 GPR35 RBPJ PGM1 STAG2 SGCE TSC1 TNFSF9 APOC2 SETD5 CLDN12 STX1B NIFK-AS1 SLC7A11 DIS3L2 SOBP RCL1 SLC12A5 MAPT NEK3 SH3BGR ZNF551 PPFIBP1 DUSP16 TBL1X
PTDSS2 DTD1 PRKDC DCBLD2 NDUFAF2 NAA38 ZFAT NUP188 SEPTIN6 TNIK R3HCC1L BNIP3L PEMT LINC00680 JRK AFDN PPP1R9A LINC01344 QPRT HS3ST5 RAB43 BRCA1 ZBTB10 GSAP CASK
HNF4G MRTFB FAM20B CEP72-DT AHCTF1 ADNP CYRIB SPAG9 ARMH3 KAT6B UBE2O TM2D3 IL1R1 LINC01426 ASXL2 GGT1 TARBP1 NRIP1 RASSF3 CDHR2 RIF1 CDC14B BCR PMF1-BGLAP TBL1XR1
ALDH3A2 CARD8 GDF7 SIRT5 INTS1 FBRS LAD1 WDR3 CHD9 PPM1A MTA3 LINC02975 ARHGAP27 TRAF3 MYH9 ITGB1 LRP1 APBA2 SLC35B4 SLC38A1 RGS12 CCDC144NL-AS1 RRN3P2 TGFBRAP1 PPP4R1
LCMT1 KCTD10 TLN1 PGAP1 CUTC HSD17B4 SLC35F5 TRAPPC11 RAB12 EIF1AX HERC1 CD7 TEX2 ANK1 RAB5A EIF3G NCOR1 SUCLG2-DT BRD3 MNT VWA8 AKAP13 ETFB FAM222B CTTN
BMPR2 SKAP2 MYO7A PKD1 SHANK3 RFX1 MIR497HG CTDSP2 SEMA3G OSBPL2 GOLPH3 LRIG2 GALNT2 NDUFS6 ZNF710 SOCS7 ZNF382 TENT4B RYBP VKORC1L1 SH3GL1 SPIN1 AGMAT IQCH ISL2
RNASET2 DNAJC12 NUP85 PCDHGA3 MIR130AHG ANG CHRNB1 RICTOR ARL2-SNX15 LTN1 ZNF37A CPLX2 MAP4 SUCO DNAJC10 USP33 SERPINF1 MITA1 GSE1 TAOK2 C1QTNF1-AS1 SIPA1L1 PCGF6 ZNF786 SOX9-AS1
STRBP LIG4 SYNJ2 LSS PLXNB1 HACD2 NFXL1 ZMIZ1 TMEM235 HIC2 BCOR FAM120A MTHFR IGF2R ERI3 PGAP3 SMG1P1 TRIM29 SLC39A1 ZNF780A PLEKHN1 SALL1 SF3B3 ERCC3 CCDC162P
MPRIP ANXA11 ARF3 TXNRD2 CTSB CHUK ZCCHC7 MGAT1 ACOX1 HEMK1 RMDN3 CAMKMT SLC9D1 MEIS2 DNAJC21 SALL4 BAIAP2L1 VPS52 ZNF557 FAM193A PGAP2 SETD2 PPP1R1C HELZ TDRD15
AUH EIF4G2 RIN3 LNCATV NIN COPA PCNP MGME1 WBP1L CTNND1 SLC35E2B HOMER1 CSNK1E PHF12 NUP153 FHIT HNF4A EXTL2 ITPR3 MEGF6 SPIRE2 JPT1 MLLT10 CDC42BPB TFB1M
AFAP1 IST1 ZFAND3 NFKBIE DCP2 FOXN3 H2AC6 SPOPL ACSM3 SLC25A22 ECHS1 MAP2K4 AK3 FGFR1 FBXW11 BMS1P4 SPAG16 GOSR2 MTUS1 GNB5 LMNB1 OTUD5 TYK2 TCF20 PUDP
ANKRD27 PHLDB1 DOCK5 CDH4 USP40 CABIN1 FAM114A1 BMS1P1 MACF1 NAP1L1 UBA6-DT MGA SMURF1 PLXNA3 XPR1 SLC12A7 RAPGEF5 LIN7A CHCHD6 LNCAROD ZRANB3 RRM2 MFSD2B MYO1C WWP1
